Cell type: Lateral ganglionic eminence cell, Caudal ganglionic eminence
Species: Homo sapiens
Database: CellMarker 2.0
Papers: Interneuron origin and molecular diversity in the human fetal brain. Nature neuroscience 2021 (PMID 34737447)
Tissue: Caudal ganglionic eminence
Condition: normal

Marker genes (1):
- MEIS2 (Meis homeobox 2): experiment (PMID 34737447)
